Organism: Caenorhabditis elegans
Source: WormEnrichr library KEGG 2019
Set type: genes taking part in a curated pathway

Genes (13):
pho-13, rfk-1, F26C11.1, pho-10, pho-14, Y94H6A.7, F02E9.7, pho-12, pho-1, pho-11, C27A2.12, pho-4, flad-1

Gene set: Riboflavin metabolism
